DNA endonuclease activity, producing 5'-phosphomonoesters
Canis lupus familiaris, Gene Ontology annotations

Catalysis of the hydrolysis of ester linkages within deoxyribonucleic acids by creating internal breaks to yield 5'-phosphomonoesters.

Identifier: GO:0016888
Synonyms: endodeoxyribonuclease activity, producing 5' phosphomonoesters; endodeoxyribonuclease activity, producing 5'-phosphomonoesters
Parent terms: is a DNA endonuclease activity; is a hydrolase activity, acting on ester bonds
Child terms with annotated genes: deoxyribonuclease I activity (5); 5'-flap endonuclease activity (7)
Aspect: molecular function
Evidence codes: IEA electronic annotation

Genes annotated directly (1):
- ENDOV (endonuclease V): enables, IEA

Further genes annotated to more specific terms (12):
- SLX1A (structure-specific endonuclease subunit SLX1A)
- DNASE1L2 (deoxyribonuclease 1 like 2)
- FAN1 (FANCD2 and FANCI associated nuclease 1)
- DNASE1L3 (deoxyribonuclease 1L3)
- MGME1 (mitochondrial genome maintenance exonuclease 1)
- FEN1 (flap structure-specific endonuclease 1)
- GEN1 (GEN1 Holliday junction 5' flap endonuclease)
- DICER1 (dicer 1, ribonuclease III)
- DNASE1L1 (deoxyribonuclease 1 like 1)
- EXO1 (exonuclease 1)
- DNASE1 (deoxyribonuclease 1)
- DNA2 (DNA replication helicase/nuclease 2)
